Gene set: Microglial cell:Optic Nerve
Species: Homo sapiens
Database: Enrichr library CellMarker Augmented 2021
Set type: marker genes of a cell type
Resource: http://biocc.hrbmu.edu.cn/CellMarker/

Genes (98):
- AIF1 (allograft inflammatory factor 1)
- ALOX5AP (arachidonate 5-lipoxygenase activating protein)
- AOAH (acyloxyacyl hydrolase)
- APOBR (apolipoprotein B receptor)
- ARHGAP25 (Rho GTPase activating protein 25)
- ARHGAP30 (Rho GTPase activating protein 30)
- ARHGAP9 (Rho GTPase activating protein 9)
- BIN2 (bridging integrator 2)
- BTK (Bruton tyrosine kinase)
- C11orf21 (chromosome 11 open reading frame 21)
- C1orf162 (chromosome 1 open reading frame 162)
- CCR1 (C-C motif chemokine receptor 1)
- CCR5 (C-C motif chemokine receptor 5)
- CD244 (CD244 molecule)
- CD300A (CD300a molecule)
- CD300LF (CD300 molecule like family member f)
- CD4 (CD4 molecule)
- CD48 (CD48 molecule)
- CD52 (CD52 molecule)
- CD53 (CD53 molecule)
- CD84 (CD84 molecule)
- CD86 (CD86 molecule)
- CLEC12A (C-type lectin domain family 12 member A)
- CSF2RB (colony stimulating factor 2 receptor subunit beta)
- CSF3R (colony stimulating factor 3 receptor)
- CYBB (cytochrome b-245 beta chain)
- CYTH4 (cytohesin 4)
- CYTIP (cytohesin 1 interacting protein)
- DOK2 (docking protein 2)
- DPEP2 (dipeptidase 2)
- FCER1G (Fc epsilon receptor Ig)
- FCGR3A (Fc gamma receptor IIIa)
- FGR (FGR proto-oncogene, Src family tyrosine kinase)
- GAPT (GRB2 binding adaptor protein, transmembrane)
- GIMAP4 (GTPase, IMAP family member 4)
- GIMAP5 (GTPase, IMAP family member 5)
- GIMAP6 (GTPase, IMAP family member 6)
- GMFG (glia maturation factor gamma)
- GPR65 (G protein-coupled receptor 65)
- HCK (HCK proto-oncogene, Src family tyrosine kinase)
- HCLS1 (hematopoietic cell-specific Lyn substrate 1)
- HCST (hematopoietic cell signal transducer)
- HK3 (hexokinase 3)
- IKZF1 (IKAROS family zinc finger 1)
- IL10RA (interleukin 10 receptor subunit alpha)
- IRF8 (interferon regulatory factor 8)
- ITGAL (integrin subunit alpha L)
- ITGAM (integrin subunit alpha M)
- ITGAX (integrin subunit alpha X)
- ITGB2 (integrin subunit beta 2)
- JAML (junction adhesion molecule like)
- LAIR1 (leukocyte associated immunoglobulin like receptor 1)
- LAPTM5 (lysosomal protein transmembrane 5)
- LCP2 (lymphocyte cytosolic protein 2)
- LILRA1 (leukocyte immunoglobulin like receptor A1)
- LILRB2 (leukocyte immunoglobulin like receptor B2)
- LRRC25 (leucine rich repeat containing 25)
- LST1 (leukocyte specific transcript 1)
- LY86 (lymphocyte antigen 86)
- LYZ (lysozyme)
- MNDA (myeloid cell nuclear differentiation antigen)
- MPEG1 (macrophage expressed 1)
- MS4A14 (membrane spanning 4-domains A14)
- MS4A4A (membrane spanning 4-domains A4A)
- MS4A6A (membrane spanning 4-domains A6A)
- MS4A7 (membrane spanning 4-domains A7)
- MYO1F (myosin IF)
- MYO1G (myosin IG)
- NCF1 (neutrophil cytosolic factor 1)
- NCF1B (neutrophil cytosolic factor 1B (pseudogene))
- NCF1C (neutrophil cytosolic factor 1C (pseudogene))
- NCF4 (neutrophil cytosolic factor 4)
- NCKAP1L (NCK associated protein 1 like)
- NKG7 (natural killer cell granule protein 7)
- P2RX1 (purinergic receptor P2X 1)
- PARVG (parvin gamma)
- PIK3R5 (phosphoinositide-3-kinase regulatory subunit 5)
- PIK3R6 (phosphoinositide-3-kinase regulatory subunit 6)
- PLCB2 (phospholipase C beta 2)
- PLEK (pleckstrin)
- PSTPIP1 (proline-serine-threonine phosphatase interacting protein 1)
- PTPRC (protein tyrosine phosphatase receptor type C)
- RASAL3 (RAS protein activator like 3)
- RGS18 (regulator of G protein signaling 18)
- RNASE6 (ribonuclease A family member 6)
- SAMSN1 (SAM domain, SH3 domain and nuclear localization signals 1)
- SASH3 (SAM and SH3 domain containing 3)
- SIGLEC7 (sialic acid binding Ig like lectin 7)
- SIGLEC9 (sialic acid binding Ig like lectin 9)
- SLA (Src like adaptor)
- SNX20 (sorting nexin 20)
- SPI1 (Spi-1 proto-oncogene)
- TAGAP (T cell activation RhoGTPase activating protein)
- TIPE2 (TNF alpha induced protein 8 like 2)
- TLR8 (toll like receptor 8)
- TYROBP (transmembrane immune signaling adaptor TYROBP)
- WAS (WASP actin nucleation promoting factor)
- WDFY4 (WDFY family member 4)
